Organism: Homo sapiens
Source: Enrichr library TargetScan microRNA 2017
Set type: predicted targets of a microRNA
Resource: http://www.targetscan.org/

Genes (1771):
UBE2K, PPP1R13B, SHANK2, GZF1, CLDN22, ZNF136, SEC61A2, PLIN4, PTPRE, SH3KBP1, WDR82, IKBIP, CELSR1, PNMA8A, GPBP1, IRF6, S100PBP, NANOS1, MPPED2, PAIP2B, AAK1, BMERB1, PAX9, PIN4, SIAH3,
DLD, ABCC9, NELFCD, TRPA1, KRT1, UVSSA, ABI2, NF2, PTPRO, SLC11A2, TPM3, NT5C2, SH3BGRL3, NR2C2, ASAP1, CCT6B, H2AZ1, INIP, CRYZL1, HDHD5, TOMM6, PHF20L1, ANKRD12, RGS17, CYSLTR2,
UBR2, VHL, WDHD1, SH3BP5, MAP3K21, CRPPA, TASOR, SRGAP2, PEG3, SCN4B, LIN7C, SLC44A1, RB1, ZNF793, PRP4K, VAMP4, RHOBTB3, KCTD16, LMTK2, C1orf116, DENND4C, TMEM184C, LRP12, HTR5A, ZNF831,
MIMS2, ZNF587, DHODH, SECISBP2L, C6orf120, MPP7, ENPP4, CSNK1G1, MAD2L1, ZNF705A, ABCC4, ATXN7L1, RBM44, NPC1L1, LRRC8B, SLBP, IFT54, TMEM106B, STX12, DYNLT1, PNPLA4, LRRC8D, NPAP1, TRDN, PCDH19,
GLIS3, C21orf91, SERTAD2, PCBP1, SRP72, TFEC, CDH19, TIMP4, METTL4, HELZ, RAD21, MAMDC2, CSNK2A2, CDH1, JAM3, ZNF71, PTAR1, ASB7, PFN2, PXDN, TBC1D25, RELCH, ZC3H6, RREB1, NFKBIA,
ABCA5, KITLG, KCNS1, RNF145, PURB, EREG, RPS6KA6, EXOSC1, CCDC9B, PDIK1L, F8, TENT5D, ZIC3, GUCA1A, LIPA, CPT1A, PDPN, BCL11B, KLF5, PPM1H, SC5D, HBS1L, NAA20, PBX3, SEC11A,
LCOR, GRSF1, ATP9A, ANKRD13C, HECTD1, NUDT16, HAPSTR1, ARHGAP23, CELF5, ZNF440, CHD9, ZNF540, MAPK6, ANXA8L1, MTERF1, EFCAB5, LTF, MN1, RPL15, CFAP36, SPOCK3, KIAA1549, SNAPIN, KLRG1, DIXDC1,
PIGM, BAALC, PPP2R5C, CPEB3, ARHGAP12, ZNF804A, TNRC6B, GPAT4, MID1IP1, NCOA7, VPS13D, ATP11A, SLC41A1, STC1, TBC1D23, MAGEB1, RNF14, PLXNC1, SLC8A3, AMOT, EPHA3, LIN28B, TOX, HDIP1, KCNN3,
BMPER, RSBN1, RAB11FIP1, TJP2, SHROOM4, TSPAN3, LEFTY2, DEPDC5, PPP6C, WFDC13, MIER1, QKI, CBR4, ENTPD1, HLCS, THBS2, SLC36A1, CDC27, TAL1, MTUS1, GABRP, TACC1, TMEM263, MELTF, BMP3,
KLHL28, MRAS, RAPGEF6, CDK19, USP47, CDCA4, NPNT, DNAJC18, ATP7A, BNC2, TSPAN12, CENPF, SURF6, LGSN, SYDE2, LAMP3, ZSWIM6, SNX18, SLC35H1, NRARP, ABI1, VSTM1, YTHDF1, HTR2C, POLR2D,
IL18R1, ZNRF2, GLIPR1L1, GPR26, DYRK2, LARS1, PEX2, IMPG2, NARS2, ZNF471, CRISP3, TVP23B, NABP1, CERT1, PODXL, DSG2, SLC35F3, ODF2L, SYNJ1, PHC1, SHE, ZNF276, LPCAT2, SYBU, DCAF5,
ZBTB46, ADIG, VWA3A, SDHAF1, KSR1, TMEM47, ETF1, KPNA3, SLC30A7, KIAA1217, TMEM132E-DT, LPP, TCHP, DNAJC5, PTGFR, CCSER1, RAB21, COPB1, OTP, EFHD1, FOXRED2, TLN2, TMEM100, ZNF695, ADAM20,
IL17RD, COG3, GRAMD2B, ANXA8, ITPK1, SRPRB, CMKLR2, MTR, PTGR1, FOXQ1, RADX, MROH1, MICOS10, OPA3, LIPT1, PUS7L, DENND1B, ARSD, CALN1, ACACB, MTMR3, CXCL5, EIF3A, CCNB1, CNEP1R1,
HAUS2, TOP1, SLFN5, TWSG1, PGM3, CYP4F3, FBXO30, CSRP1, AARS2, SORT1, EIF4E3, ELAVL1, GAS1, YBX1, SPAST, KIAA1671, LMBRD1, CHST15, PGPEP1, YES1, WDFY1, USP31, MBD4, MTURN, NLGN4X,
SELENOS, SLC4A7, ANKRD40, PTPRC, RNF19A, TMPRSS11D, ZDHHC12, PKIA, SULT1C2, SMARCC2, NRXN3, EDEM1, KDELR2, STX11, FAM229B, SELENOP, DHRS4L2, RAB38, PMP2, TXNDC16, CALCOCO2, CLCN4, UBE2D1, TRIM13, ST8SIA3,
STMP1, SLC4A4, DAAM2, HEMGN, NAP1L1, KLHL42, GABRA1, ZNF594, DMRTA1, CD300E, GUCY1B1, PHLPP2, PKD2L2, XKR4, REEP1, GLYR1, IQGAP1, DSN1, PIM1, CALCR, KIDINS220, CARD8, WDR7, NRIP1, PAFAH1B1,
CYB561, IRS2, RAB22A, TMED7, MYLK, GUCY1A1, TTC28, TAB3, ZXDC, MIPOL1, DCP2, VCF2, SLC23A3, HS3ST5, CACNB1, SRPK2, KIF13B, ARHGEF9, SF3A3, KIF1B, NAV2, MAP3K13, SUPT7L, PDE10A, COQ9,
VMA21, INSIG1, DEPDC1B, NCOR1, ZUP1, SPCS3, VAV3, GOLGA6L9, SWAP70, COMMD3-BMI1, SMAD4, TMEM43, NUP58, DDX3Y, NFASC, ZNF519, AVPR1A, PPIL6, BBIP1, EPHA5, UFM1, SLITRK4, CCNT2, ERICH3, BHLHE41,
BFAR, PMAIP1, SLC10A7, MARS2, MKLN1, ATP2B1, DNAJC21, TXNIP, RNF114, TESK2, AMBRA1, GATA3, NINJ1, GRIN2A, GPR180, HAUS6, IL6ST, SIRT5, TXNL4A, SYNCRIP, SLC66A3, MAPK8IP3, SYK, IQCK, DCAF8L1,
GPR88, IYD, TMED5, FZD4, TMEM68, FDX1, ZNF19, PAK2, TSHZ2, ITGA6, CCDC88A, ETV7, SPOPL, SLC25A15, RABGEF1, KCNQ5, FAM110B, KIAA0319, ECHDC3, MYCBP, POGZ, CIT, SRSF4, FSHB, CDK14,
PHLDA2, CELF2, DNM1L, CCL25, EMB, MACC1, ZNF148, CABS1, POU2AF1, SH3BGRL2, ABCE1, SLC22A8, ALG9, CACNG7, PRMT9, HEPHL1, CCDC50, ZC3H12D, SCG5, PKP1, AMN1, CAMK2D, ANP32A, APAF1, UBR5,
GATD1, LILRA6, SSH2, CTXN2, NSD2, TMEM163, MYO1C, MTRNR2L4, MLKL, UPF1, TCP11L1, GPR85, SEC24A, ATRN, SNRNP48, ZBTB32, ZC3H12B, SPHKAP, SMYD1, PTPRB, DUSP11, EXTL2, ZNF718, ZFP3, TBC1D30,
RAB18, KANK1, PI4K2B, RAPH1, SSR3, CNST, GNRHR, MAP7, LYRM1, RRM2, HIF1AN, NCBP1, CLEC12B, PPM1D, ZBTB5, TUBA1A, NKAPD1, ARL8B, STAT3, MKS1, TRA2B, LRP8, ABRACL, APOL6, CLDN11,
RGS21, CBFB, PRKAR1A, ZNF333, BTLA, IDI1, SLC25A23, BRD2, RIMBP2, PPP3CB, ATP6V1C2, SOX5, NAALADL2, DCAF12, LBR, PTCD3, SH3PXD2A, UBASH3A, SNRNP200, BEGAIN, OTUD4, CRK, ASB15, TAF8, ELAC1,
NPY1R, STAT5B, TGFA, OMG, RBM12, E2F1, HOOK3, BTG1, THEMIS, FNIP1, C8orf58, UTRN, ARB2A, ATP5MGL, SMOC2, KCTD3, CACNB4, ENAH, ASTN1, YIPF6, SLC28A3, SGIP1, PURA, BCAT1, SETD7,
VEZT, CHRAC1, VCPIP1, NLN, PGCKA1, OTUD1, UQCC6, TNPO1, DOCK9, TMEM135, AP1AR, ADPRH, HP1BP3, COL4A3, CNTN4, TXLNG, FN3KRP, RBM8A, CXCL9, PSTPIP2, NPR3, RRP15, SLC22A5, HLF, AHCYL1,
LRRC8A, TNKS, NYAP2, RNF213, ZNF805, DYNLT5, ELMOD2, PRPF40A, TRIM52, ZEB2, PIGR, PLEKHA1, UBE2V2, CTSS, ZFAND5, PDP2, TMT1A, GNPTAB, NEBL, CGGBP1, UBE2V1, KLHL15, PRDM10, TPR, KLF12,
PTGDR, NCBP2, SYAP1, CYP3A4, USP24, CYRIA, KIR3DS1, PDCD4, LTN1, ANKRD44, HEYL, SEH1L, FAM124A, EPB41L4B, SMARCA4, FAM8A1, EFNB1, ZC3HAV1L, PSMA8, KDM7A, PDE7B, SNAP29, TRAK1, ANXA4, PRLR,
ADARB2, CD2AP, MCHR1, LSAMP, PDE5A, PHF24, TSPAN2, PECAM1, TMEM202, DNAAF2, SLC71A1, SMC6, FNBP4, HYCC2, PLA2G2D, PABPC4L, MCFD2, TAPT1, SLC7A2, FBXO28, GXYLT1, PRR18, MAVS, DNMBP, SANBR,
PPARA, DFFA, PRUNE2, UNKL, MTPN, ATP6AP2, SLC39A10, CCM2L, TMUB1, SESTD1, TVP23C, CLYBL, ANKFY1, DHX8, TRUB1, CDV3, SLC22A23, FAM241A, GK, RTN4IP1, RPS6KA2, SLC5A12, ELOVL6, SATB1, COL14A1,
TRIM59, KCNC2, HNRNPC, WTAP, RIMKLA, TRIOBP, CACNG4, DNAJC9, SSRP1, ECI1, FEZ1, FXR1, CPSF6, UBASH3B, RAB3B, LYSMD3, SLC7A11, HIF3A, GCG, EFCAB14, EDNRB, PRKAA1, CD38, CDCA7, RPL22,
FOXK1, MLH1, CREBZF, SHCBP1, PLS3, SNX19, RBAK, TMTC3, SLC24A2, ATG2B, PTPRT, IGFLR1, CFAP97, UBE2D2, MARCHF3, RFFL, MBP, GCNT2, SRC, ASPH, ADAT2, LYST, EEA1, CFAP44, PCDHB13,
CCSER2, CADM1, SREK1IP1, ZNF516, CBLL1, VPS13A, NLK, IFT81, DRC8, RANBP1, UTP18, FEM1A, ENSA, TIGAR, FAM133B, TLCD4, H2BC4, ARID2, FAM117A, C3orf70, COG5, NKRF, RCC1L, LEMD3, GHITM,
RIOK2, ANKRD49, ERG, ATP8A1, FLT1, DPP4, SMIM15, TIPE3, IBA57, MS4A7, ANO5, AS3MT, SF3B3, CSNK1G3, SEC62, LRRTM1, RASEF, GK5, CHSY3, MLF1, BAZ1A, IFRD2, CTTN, PNISR, WWC2,
DCUN1D5, PLEKHG7, COMMD2, GHR, ATAD2B, MTMR2, CALM1, GPR137C, TGFBR1, RPS6KB1, CCDC175, MED7, OTUB2, DGKG, PAPSS2, STX7, PTGS1, GAPT, ZNF780B, GCSH, EPM2AIP1, ZNF677, SRPK1, HSD17B11, FBN2,
FGF9, EIF3J, YTHDC1, SCN4A, C2orf72, RPL6, CBX5, TMEM185B, CRISPLD2, CHMP2B, POLB, SYVN1, TRAK2, OSTM1, PWWP2A, GNL3L, BMI1, STYX, ZDHHC23, ORAI2, RBM41, RFX4, PARP9, C18orf54, TDRD1,
EFNA5, SLC17A6, PTGER3, KNCN, MKI67, CP, UBE2J1, PRIM1, DCLK1, FAM13A, KCTD20, ZYG11B, FAM199X, RNF169, MAP4K4, ASAP3, NDUFA5, SLC45A3, PIGV, IL36G, TMEM267, ZNF555, GOLT1B, RLIG1, ZDHHC3,
AKAP5, FOXP2, PCDHB3, ZNF217, PPIA, PSMA4, HOXB8, SKI, TRMT9B, SNX13, RAB25, DNAJB7, LRRC61, RYBP, PACS2, GPM6A, COL5A2, P4HA1, CLIP4, PABPN1L, IL16, CDK11A, ZBTB41, SEMA3A, XRN1,
TTC14, CNOT7, ATAD1, APBA1, CHCT1, PTCH1, SHROOM2, ING1, LMNB2, EIF4G2, ITPR2, FRRS1, PI15, ERI1, ALDH3A2, PDCD2, FECH, N4BP1, ZW10, NOCT, DCTN4, CSPG4, TSPAN14, TRIP11, REM2,
CEP20, LRCH2, OSBPL1A, CNTNAP2, SAMD5, ERLIN1, RCN2, NFS1, ZNF417, HNRNPH3, UNC5A, PARM1, ATP11B, MCU, GSK3B, HNF4A, BACE1, MSTN, TRAF6, SIKE1, EIF5, STAM2, PRPSAP1, SLC16A6, TWF1,
TRABD, ST8SIA1, PCDH17, EXD2, WDPCP, CCDC144A, RANBP9, TAFA1, RPS6KA3, WBP4, HDAC9, LGR4, TLE4, CACFD1, EBF1, F11R, RPRD2, NXPE3, MED13, MYH10, BRI3, KLHL6, C19orf44, XIAP, ST3GAL2,
AHCTF1, SERF2, NTRK2, CLCC1, CD1D, ZBTB21, REST, DOK6, LRRC27, DESI2, ABRA, GABRB2, BPHL, TFF3, PROSER2, VPS13C, ZNF548, DCAF1, ARHGAP32, ZNF385C, PPP3CA, S1PR3, RPL36A, IFNAR1, RBM39,
HLA-DPB1, GALNT17, METTL21A, GJC1, IRGC, FAM168B, RIPK4, HNRNPU, SRSF10, BRPF3, OGA, SOCS6, CNNM1, CEMIP, KIFBP, RMDN3, RAVER2, KPNA4, POU2F1, STON1, ZNF662, RRM2B, IPO9, RGL1, SNX2,
HINT3, ELAVL2, CCT4, DMTF1, HOXD10, SLC7A5, SPMIP4, TLCD2, GARIN6, RFX7, RALYL, USP44, ROBO1, BNC1, TMTC1, ST8SIA4, FAM20B, ERCC4, SHISA9, GDAP2, FBXO5, CDK5R1, PNN, ZNF83, CEP126,
VPS26B, MTX3, SLAIN2, ADGRE2, C1orf174, EPB41L2, SNX30, SH3TC2, NKTR, MAP1B, TRMT13, TRPC6, MEGF9, ZNF135, TMBIM6, NSMCE1, CPEB2, WASHC2C, ATP2A2, GTF2H5, MEIS1, RAB11FIP4, FLT3, KIF5B, TSPAN5,
GSPT1, TMOD3, HEATR5B, STRN, BMF, SMN2, SH3GLB1, NEFH, LYRM2, WDR26, AP3S1, ATP8B1, AFG3L2, SRSF3, CPNE8, MAP3K2, CIPC, CHMP1B, TPK1, MACIR, ZNF322, APC, SENP6, NR5A2, PLAG1,
SRCIN1, HECA, NSL1, HEG1, IL6R, AXIN2, PDE1A, CPM, CRAMP1, ERLIN2, GIN1, DDX3X, ULK2, EYA4, MFSD8, SYT1, LRPPRC, STBD1, LRRC8C, ENAM, IKZF1, ATP2B4, TPRG1, PITPNB, STIL,
SLC33A1, ARPP19, ZNF24, EIF4A2, RNF115, EDAR, AOC3, DEK, CISD2, DGCR8, STEAP2, ADAM15, C17orf75, DYDC2, HAUS5, STOM, STXBP1, SH2D5, MYOZ2, INPP5E, RRP1B, GPR158, STX3, ZNF324, ZBTB43,
SYNPO2, TFDP2, NR3C1, FGF2, HIC2, FKTN, SLC38A9, SPRY4, EXO5, ING3, CETN1, TMEM35A, IDS, COA7, MBL2, PAK5, PDS5B, FMN1, NHS, NUDT12, ZNF518B, USP45, AMBN, POLI, TTN,
FAM91A1, GRK3, PAG1, UBA6, CNOT6L, TYW5, INSR, FAM133A, RIT1, TPP1, ZNF202, NOD2, PCDH7, HSPA8, DELE1, CBX1, LAP3, CLK4, FUT4, TGFBR3, ATOH8, ROBO2, ZDHHC2, GRPR, TRIM67,
ORC4, RC3H1, HSPA4L, CHUK, SDK1, DCAF17, PHF13, ZNF117, ADH1B, ZNF714, DIP2A, FGFBP3, CLEC5A, CCDC122, SNRK, LONRF3, POLR1D, NAA38, ZNF215, SRSF12, TBC1D15, SCRN1, PPAT, SLC30A4, FAT4,
SPRED1, TMEM132B, ACAP2, PCDH15, SMAD9, SCN3B, TMEM170B, SH2D4A, CCNG2, NPM1, TPBG, POLR3D, SIX1, LEP, CHML, CCT5, DNAJC12, RBM17, SHISA6, MIER3, GRIK3, CDYL2, ZNF721, IL5RA, CPSF2,
ZFYVE16, SOSTDC1, SEC14L1, DHRS4, DPY19L3, PHC3, PAFAH2, TM9SF3, VPS36, E2F3, ANTXR2, GATA4, ZIC1, TMPO, KLHL32, KIF1C, ATP8B2, GABRA4, PIK3CD, RANBP6, MAST4, CNTNAP3B, MYLK3, PGR, BSPRY,
B3GLCT, CHRDL1, THAP2, KCNMB3, CLMN, CNTN1, COX15, LZTFL1, ARGLU1, SOCS5, USP14, SLC5A3, GDF9, GCLM, BZW1, FPR3, TET3, ATXN3, MDM2, TDRKH, E2F2, NOTCH2, RECQL, LMBRD2, RPP30,
ELL, ERC1, FAXC, PLRG1, IMMP2L, LRRFIP1, LIPG, RMI1, WDR33, PRR14L, ARHGAP26, CHTF8, ARHGEF3, CLU, RAD51, JADE1, TMEM268, IKZF2, SPIN1, ATXN1L, MAP2, RAB33B, H3-3B, CCDC33, NUDT21,
TUBB, SLC31A2, MARCHF5, ILF3, SELENOI, CXCL11, RPE, ETS1, DDX5, BCDIN3D, GAS7, IPO7, CDCP1, MTX2, CCN4, PRSS12, DISC1, ADAMTS6, IL1RAP, NIPAL3, GJB2, SLC30A9, YOD1, CUX1, TSEN15,
LRPAP1, PCDH11X, DIO2, EEIG1, PRIMA1, FKBP5, POU4F2, FBXO34, TMEM38B, DNAJC25, NR4A3, PRDM15, RBM19, DTNA, ZNF654, PRKAA2, RYR3, FGF1, H2AC7, PRTG, SOX9, CNKSR2, LRP6, TMEM14A, CD47,
BCLAF3, CEMIP2, APOOL, BRWD1, EDC3, EML4, PEAK1, CSHL1, ABR, SEL1L3, GSTA4, LPIN2, RBM24, ERP27, DGKE, STOX1, CACNA1E, KLK10, JMJD6, XG, RAB8B, CELF1, DAP, SLC12A2, SCD,
JPH3, SPACA1, INTS3, TES, CCDC89, MUC15, CLLU1, ZNF814, ZNF579, TRHDE, PTBP3, SLC9C1, PRPS2, GJA5, PEDS1-UBE2V1, UNC119B, KLHDC10, FERRY3, EGLN1, HMGB2, MPZL1, FBXW8, TCF12, ELK4, FEM1C,
BEST3, CHST6, ZNF507, CDC42SE1, ZNF671, PANK1, ATPSCKMT, NOVA1, EPHB4, ZBTB34, RBMS3, EPN2, AK3, LAMP2, FNIP2, BCR, THUMPD1, RIMS1, SPRR3, VWA8, MCTS1, NOLC1, PDK3, STX17, MICU3,
FOXN2, WSB2, ELOVL1, RASSF2, MAF, PTPDC1, PCDH11Y, SLC25A44, GNB4, RDH11, APOBEC3F, WASHC2A, DIP2C, PLCXD3, MAP4K5, VAPA, PRKAB2, ARMC2, CREB5, FZD8, MRPL42, ANTXR1, VDR, ZFYVE1, SMU1,
NEMP2, ERCC6, SHC4, AKR1D1, TMEM215, MYEF2, FBXW2, IP6K2, PCDHB11, BCL7A, PIK3R5, ATM, SRD5A3, PTPRG, MDM4, MAPK10, C19orf73, EDEM3, STRBP, SKP1, VSIG10, HDAC4, C6orf89, AKAP6, CCDC186,
PRKX, NOD1, B3GNT5, TMBIM1, CENPS, MEGF11, PGAP1, DZIP1, PPP2R2C, PCLO, HEMK1, INO80D, KIAA1143, PHACTR4, BCLAF1, MAL, COLQ, EPS15, SLC6A20, BLTP3A, PIP5K1C, NUAK1, BCL2L11, FAM47B, LGMN,
GALR1, CCDC71L, NHLRC2, SOS2, HCFC2, FAM3A, RAB5C, EAF2, ATXN7L3B, FAN1, TOR1AIP1, ARSJ, ROR2, EEIG2, STAU2, ZNF275, FNDC3A, UBFD1, RTKN2, SOX6, RAP1GAP2, TIMM50, FUT9, DSTYK, SCARB2,
TNFAIP1, SYCE1, PDE4D, CCR6, FGD4, BEND2, CDH2, AKR1C2, SLC39A8, DNAAF9, MEGF10, CETN2, AMOTL2, EXT2, OPCML, DTX3L, RIC8B, RRAGB, CCBE1, KATNBL1, NUFIP2, CPXCR1, CLTC, INO80, KMT5B,
LORICRIN, IFFO2, UGT3A1, NIPA1, SCN7A, ATP8B4, DOP1A, HIP1, MYO1B, E2F7, CDK1, IRX5, DAPK2, TNRC6C, B4GALT6, ERO1A, ZNF2, H6PD, FLVCR1, SETD5, VPS13B, HDLBP, C5orf24, ADCYAP1, MAP3K12,
ABCG2, PRRG1, MTRNR2L5, PTBP2, TYW1B, HNF4G, ARRDC3, ARSB, PTPN11, ZNF10, C1orf52, IPO5, BMP8A, RAB23, PHF21B, SCN2B, HRH4, TSPAN11, ZNF266, RASL10A, ARID5B, RUFY3, SAMD12, ALPI, ZNF782,
WDR3, CFAP263, WNT16, LIMA1, TBC1D22B, CISD1, POGLUT3, CSPP1, IGSF6, TCEANC2, ARL16, PAQR5, JHY, PDGFRB, ZNF800, EIF2AK4, ACADSB, GLT6D1, ZNF549, H3C2, TRMT10A, ONECUT2, MYO10, ATP1A2, ZRANB2,
SP3, MTF2, STXBP5, GDAP1, PPP1R2, KMO, BRAP, ITGB8, RUNDC1, ZNF84, NOM1, CACNB2, NFIB, HNRNPA2B1, OTUD3, UNC5C, HYCC1, HMBOX1, SMN1, SAMD8, ATG12, DKC1, DDX1, ANKS1B, AKAP10,
AKT2, NAGA, SOX4, SH3RF1, ABCA9, ARF6, ZSWIM7, CBLN2, ANKRD22, NOL9, SFMBT2, MICU1, IFNL2, DNAJC27, AP1G1, SEPTIN11, ADARB1, IL2RB, TMX1, DNM3, ARLN, FAM76A, CMIP, ARL2BP, LGALS8,
NSUN2, METTL8, GSTZ1, PSMD12, CPED1, ZNF26, UBN2, HELZ2, FOXG1, DTWD2, MEIS3, ARHGEF26, CFL2, TEAD1, NAA16, TENM1, CASK, FBN1, RAG1, RNMT, CDKN1A

Gene list: hsa-miR-208a
